2-carboxy-D-arabinitol-1-phosphatase activity
Arabidopsis thaliana, Gene Ontology annotations

Catalysis of the reaction: 2-carboxy-D-arabinitol 1-phosphate + H2O = 2-carboxy-D-arabinitol + phosphate.

Identifier: GO:0047538
Parent terms: is a phosphatase activity
Aspect: molecular function
Evidence codes: IEA electronic annotation

Genes annotated directly (1):
- AT5G22620 (phosphoglycerate/bisphosphoglycerate mutase family protein): enables, IEA
